Organism: Mus musculus
Source: Gene Ontology annotations
Aspect: biological process
Evidence codes: IBA biological aspect of ancestor; IDA direct assay; IEA electronic annotation; IMP mutant phenotype; ISO sequence orthology; ISS sequence or structural similarity; TAS traceable author statement

Genes annotated directly (14):
- Arf4 (ARF GTPase 4): acts upstream of or within, IMP (occurs in extraembryonic visceral endoderm) PMID:24586199
- Cdx2 (caudal type homeobox 2): acts upstream of or within, IMP (occurs in enterocyte; occurs in intestine) PMID:20551175
- Dlg3 (discs large MAGUK scaffold protein 3): acts upstream of or within, IMP (occurs in notochord) PMID:21920314 | involved in, IBA
- Dlg5 (discs large MAGUK scaffold protein 5): acts upstream of or within, IMP (occurs in epithelial cell of lung; occurs in lung) PMID:23466739
- Fat1 (FAT atypical cadherin 1): involved in, IMP (part of epithelial cell morphogenesis; part of camera-type eye morphogenesis) PMID:26114487
- Ilk (integrin linked kinase): acts upstream of or within, IMP PMID:12670870
- Mark2 (MAP/microtubule affinity regulating kinase 2): involved in, ISS; ISO
- Mtcl1 (microtubule crosslinking factor 1): involved in, IDA PMID:23902687; IBA
- Pard3 (par-3 family cell polarity regulator): involved in, IBA; ISO
- Pard6a (par-6 family cell polarity regulator alpha): involved in, ISO
- Prickle2 (prickle planar cell polarity protein 2): acts upstream of or within, IDA (occurs in sensory hair cell; occurs in saccule) PMID:17376975; IDA (occurs in sensory hair cell; occurs in utricle) PMID:17376975
- Prkci (protein kinase C, iota): involved in, IEA; ISO
- Scrib (scribbled planar cell polarity): involved in, TAS (part of epithelial cell morphogenesis; part of camera-type eye morphogenesis) PMID:26114487; IBA
- Vangl2 (VANGL planar cell polarity 2): acts upstream of or within, IMP (occurs in sensory hair cell; occurs in utricle) PMID:17376975

Genes annotated directly: involved in, IBA (7):
- Crb1 (crumbs family member 1, photoreceptor morphogenesis associated)
- Dlg1 (discs large MAGUK scaffold protein 1)
- Crb2 (crumbs family member 2)
- Pard3b (par-3 family cell polarity regulator beta)
- Lrrc7 (leucine rich repeat containing 7)
- Pals1 (protein associated with LIN7 1, MAGUK family member)
- Dlg2 (discs large MAGUK scaffold protein 2)

Further genes annotated to more specific terms (22):
- Nherf1 (NHERF family PDZ scaffold protein 1)
- Lama1 (laminin, alpha 1)
- Crb3 (crumbs family member 3)
- Wnt11 (WNT family member 11)
- Rhoa (ras homolog family member A)
- Sh3bp1 (SH3-domain binding protein 1)
- Myo9a (myosin IXa)
- Ttc8 (tetratricopeptide repeat domain 8)
- Msn (moesin)
- Ophn1 (oligophrenin 1)
- Ptk7 (PTK7 protein tyrosine kinase 7)
- Cdc42 (cell division cycle 42)
- Wdr1 (WD repeat domain 1)
- Camsap3 (calmodulin regulated spectrin-associated protein family, member 3)
- Foxf1 (forkhead box F1)
- Ift20 (intraflagellar transport 20)
- Pdcd6ip (programmed cell death 6 interacting protein)
- Tcf15 (transcription factor 15)
- Spag6l (sperm associated antigen 6-like)
- Wnt5a (WNT family member 5A)
- Lhx2 (LIM homeobox protein 2)
- Syne4 (spectrin repeat containing, nuclear envelope family member 4)

GO term: establishment or maintenance of epithelial cell apical/basal polarity
Any cellular process that results in the specification, formation or maintenance of the apicobasal polarity of an epithelial cell.
Identifier: GO:0045197
Parent terms: is a establishment or maintenance of apical/basal cell polarity
Child terms with annotated genes: establishment of epithelial cell apical/basal polarity (19); maintenance of epithelial cell apical/basal polarity (6)
